BERYLLIUM
Homo sapiens, DSigDB

Evidence: text mining of abstracts

Genes named with it (3):
- CD4 (CD4 molecule): PMID 24278637, 22013136, 24995984, 23797096, 19955573
- HLA-DPB1 (major histocompatibility complex, class II, DP beta 1): PMID 21471109, 20427584, 21460389, 21460389, 21186201, 21186201
- OPN1LW (opsin 1, long wave sensitive): PMID 20805261, 20523233, 20047684, 20195436, 21278142, 21850365
